# symbiont-mediated migration across host transepithelium

Organism: Candida albicans SC5314
Source: Gene Ontology annotations
Aspect: biological process
Evidence codes: IMP mutant phenotype

A process in which a symbiont moves from one side of an epithelium to the other within its host organism. The host is defined as the larger of the organisms involved in a symbiotic interaction.

Genes annotated directly (3):
- SAP1 (aspartyl protease SAP1): acts upstream of or within, IMP PMID:37819761
- SAP2 (Sap2p): acts upstream of or within, IMP PMID:37819761
- SAP3 (aspartyl protease SAP3): acts upstream of or within, IMP PMID:37819761

Identifier: GO:0035756
Synonyms: migration in host through an epithelial cell layer; migration of symbiont within host by transepithelial trafficking; symbiont-mediated migration through host transepithelium; transepithelial migration of symbiont in host
Parent terms: is a symbiont-mediated migration across host tissue barrier
